SOX1 (SRY-box transcription factor 1)
Homo sapiens, ChEA3 tissue library, upper GI

Content: genes co-expressed with the factor in samples of this tissue

Co-expressed genes (300):
EMBP1, ALG5, RP11-142L4.3, RPL23AP91, COP1P1, KCTD9P5, MYO5BP3, RPL12P24, KLF3P1, RP11-351E7.2, RP11-463J7.3, P2RX2, GREP1, RP11-582E3.4, TMPOP2, HMGA1P3, SSX13P, XCL1, FTOP1, SETP2, BNIP3P33, ZNF784, RP11-408E1.1, PLEKHA8P1, AP000662.9,
RPS24P13, RPS3AP12, PCDHAC2, RPSAP53, RP11-393N4.2, NAT2, RP11-829H16.2, RPL3L, RP11-777B9.4, RP1-6P5.2, FOXE1, RP11-763B22.11, SLC36A3, KIT, ZCWPW2, CDAN1, FDX1P1, AC013267.1, CTC-435M10.3, CLBA1, AC092638.2, CH25H, RP11-130L8.3, RP11-1109M24.13, OR5T3,
ADM5, SLC25A12, OR2AL1P, SALL3, MTCO1P53, RP11-560B16.5, OTX1, RPL29P7, AKR1C4, SSTR3, HRH1, PCDHA6, SMYD4, KB-1396H2.2, RNF113A, PTP4A3, HTR1E, IFT22, RP1-191J18.65, CMPK2, B4GALT2, HSPE1P4, PRR18, MSH6, RSPH10B2,
SNX12, KCNIP2, FAM185A, RBM15, MTAPP1, TK1, ZNF165, MTND1P32, MVB12B, FUT2BP, ZNF276, MESP2, ZNF730, OLIG2, KIF26B, OR51E2, BTBD18, RP11-409K15.1, TUBBP5, PEX14, RHBDD1, SPIRE1, MEOX1, SAXO2, P4HA1,
ALDH1A2, C2orf66, RER1, INVS, OFCC1, BANF2, RPS4XP6, CCDC177, RP11-64K7.1, WNT2, IL27, RPL9P3, ANKRD65, GOLGA6A, AKR1A1, MLF2, SLC41A1, AK8, EBNA1BP2, HCCS, RP11-686D22.3, CYP17A1, ZBTB42, ENO3, TNIP3,
BMP5, GOLGA8O, GAL3ST4, MTHFD2, TOMM34, PCDHB16, AC005281.1, KCNC1, IFIT2, DRC11, PIGHP1, PTGS2, ELK1, BMAL1, ATP1B4, NPM1P8, ZNF687, RP11-119F7.3, PDK3, RAB11FIP5, TNK1, FAM86FP, NIPSNAP3B, TPM4, WDR7,
RBBP8NL, PRAP1, RP11-734E19.1, FOXN4, DIRC3, DCTPP1, PPP1R15A, SART1, PLEKHS1, ISM1, ADORA2B, FAM185BP, CTPS1, IKBKE, CPNE7, CNIH2, RAN, PCNA, SH2D4A, RFESD, SLC1A5, LDHA, FUT1, KLHL26, HSPD1,
TIFA, CAT, CYP2T1P, SLC12A5, SIX1, SUPT16H, C11orf97, NME6, C1orf56, IQGAP2, RP11-182N22.7, FAM24B, ZNF792, RRP12, ZNF599, RP11-22C11.1, LPCAT1, LIME1, OLR1, CCDC13, ZNF117, HSPB1, SNRPB, ABHD14A-ACY1, ENPEP,
TES, LRRC27, BRME1, PSMB8, TMCO1, EDN3, ANKRD18DP, ANP32A, RPL7P33, CD19, SF3A3, CATSPERH, LRRC37A9P, PCDHB5, GUCY2F, H3-3B, RP11-366M4.2, NEFH, RBMY2FP, NRM, CAGE1, KIF21B, ZBTB14, NDC1, ANKRD49,
UNC93B6, YAF2, GCSHP5, TUFM, MARCHF11, PLAT, TMIE, TPBG, FBXO4, CBS, PRR11, AC006042.8, NPR3, PRKCQ, AZI2, DHODH, PTDSS2, APEX1, RP11-16F15.2, KLF16, ANKRD26P1, ASPHD2, COG4, DOK6, SCGB2A1,
H2BC16P, FUNDC1, DRC3, ZNF90P3, CTD-2666L21.1, PUF60, ST3GAL4, CRIPTO, SSU72L2, PPFIA4, OR8S1, ELOCP33, GOLGA6L1, MAPRE1, PLCXD3, TNNT1, SLC25A4, MEIG1, STYXL1, EIF1AXP1, SSU72L5, FBXO16, RNF125, HOXB9, STK32C,
VAMP4, CCT5, NOC4L, KMO, PON2, ZZZ3, MZF1, PNLIPRP1, SUV39H2, CYBC1, RP11-318C24.1, RFC4, SORD2P, BAK1, FIBCD1, MBLAC2, RP11-244F12.1, ALYREF, GSTO2, BEND4, CH17-270A2.2, NOXRED1, MYB, CCT5P2, OR2AG2
